Organism: Homo sapiens
Source: DisGeNET, all sources
Class: Anatomical Abnormality

Score 0.1 to 0.3 (44):
- PMP22 (peripheral myelin protein 22)
- AARS1 (alanyl-tRNA synthetase 1)
- DHCR7 (7-dehydrocholesterol reductase)
- DYNC1H1 (dynein cytoplasmic 1 heavy chain 1)
- EGR2 (early growth response 2)
- FBN1 (fibrillin 1)
- GARS1 (glycyl-tRNA synthetase 1)
- GJB1 (gap junction protein beta 1)
- HARS1 (histidyl-tRNA synthetase 1)
- HSD17B4 (hydroxysteroid 17-beta dehydrogenase 4)
- IGHMBP2 (immunoglobulin mu DNA binding protein 2)
- MPV17 (mitochondrial inner membrane protein MPV17)
- MPZ (myelin protein zero)
- MYH8 (myosin heavy chain 8)
- NEFL (neurofilament light chain)
- PEX7 (peroxisomal biogenesis factor 7)
- PHYH (phytanoyl-CoA 2-hydroxylase)
- ALDH18A1 (aldehyde dehydrogenase 18 family member A1)
- TTPA (alpha tocopherol transfer protein)
- VCP (valosin containing protein)
- RAB7A (RAB7A, member RAS oncogene family)
- PDXK (pyridoxal kinase)
- MFN2 (mitofusin 2)
- SIGMAR1 (sigma receptor chaperone 1)
- CHP1 (calcineurin like EF-hand protein 1)
- KIF1B (kinesin family member 1B)
- SPART (spartin)
- SLC35A3 (solute carrier family 35 member A3)
- SACS (sacsin molecular chaperone)
- BSCL2 (BSCL2 lipid droplet biogenesis associated, seipin)
- DCAF8 (DDB1 and CUL4 associated factor 8)
- GDAP1 (ganglioside induced differentiation associated protein 1)
- BCOR (BCL6 corepressor)
- PLEKHG5 (pleckstrin homology and RhoGEF domain containing G5)
- PRX (periaxin)
- TRPV4 (transient receptor potential cation channel subfamily V member 4)
- GNB4 (G protein subunit beta 4)
- INF2 (inverted formin 2)
- REEP1 (receptor accessory protein 1)
- COA7 (cytochrome c oxidase assembly factor 7)
- SBF2 (SET binding factor 2)
- SYT2 (synaptotagmin 2)
- BMPER (BMP binding endothelial regulator)
- CHCHD10 (coiled-coil-helix-coiled-coil-helix domain containing 10)

Score below 0.1, mostly text-mined (2):
PIP LMBR1

Disease: Hammer Toe
UMLS: C1136179
